Gene list: abnormal skeletal muscle morphology
Species: Mus musculus (genes given as human orthologs)
Database: Harmonizome dataset MPO Gene-Phenotype Associations
Description: any structural anomaly of any of the striated muscle fibers connected at either or both extremities with the bony framework of the body (Mammalian Phenotype Ontology, MP_0000759)
Link: http://www.informatics.jax.org/searches/Phat.cgi?id=MP:0000759
Set type: phenotype
Association: gene-phenotype associations from phenotyping studies of knockout mice
Measurement: association by various assays depending on phenotype

Genes (293):
DAG1, ACTA1, HSPG2, COL12A1, MMP9, OTX2, INHBA, NMNAT2, SOD2, PLA2G4A, TRIM32, SERP1, PFKM, SGCA, SLC8A3, H6PD, MSTN, WT1, WFIKKN1, TCF15, HAND2, TTPA, FGF10, NF1, TTN,
CACNB1, LAMA2, WFIKKN2, INPP5K, EFEMP1, FGF6, MBNL1, MEG3, ACADS, ADAM19, DES, DUSP1, AGTPBP1, VCP, PDGFRA, XK, IFNG, HADHA, CISD2, RYR1, IGFBP3, FBN1, SHC1, NOS1, SYNE1,
LOX, HOXA2, NFATC3, NR1D1, BCL2, CASQ1, SNAP25, UCHL3, OBSCN, CLCN1, PLEC, DLX2, KL, HSPD1, SCN8A, TGFB1, MNX1, GFRA1, LBX1, GJD4, MBNL3, TRIM55, ALS2, RER1, FUZ,
CACNA2D2, TCAP, ERCC1, SGCB, ERBB2, AFG3L2, PAX9, TLN2, HBA1, NACA, PAX3, SLC2A4, SGCG, MYH4, SIX1, SYPL2, KIF7, PITX2, SGCD, JPH1, PPP3CA, GSC, SMTNL1, MYOZ2, GARS1,
FOXJ3, MYF6, CHRNG, LARGE1, ITGB1, MYH1, DMPK, BUB1B, STAC3, DNAJC5, VDAC3, VEGFA, FBN2, PIK3CA, CLP1, PTRH2, NRG1, MET, CACNA1S, EPG5, EYA1, GATA4, FGFRL1, CHKB, LPL,
GAA, TRDN, FLNC, ACVR1, GBE1, FST, CAPN6, IGHMBP2, MYT1, POLG, CAPN3, EGLN2, HOXC10, MYOZ1, TNNT3, GAB1, TRIM72, NGFR, RET, MYCBP2, WASF1, LMO7, INHBB, VPS54, SLC4A4,
GDNF, RPS6KB1, NTF3, EGR3, CHAT, DNASE2, CLIP3, MTM1, COL6A3, COL13A1, CSF1, PPARGC1A, PARL, MTOR, GTF2IRD1, MYF5, SOX7, MYC, SLC6A6, TRIM63, EP300, PRKAB2, CAV2, DNM2, HADHB,
ACTN3, MBNL2, SCYL1, MYOF, DUSP6, MYL11, ETV1, HIF1AN, UBR1, CEBPB, POMGNT1, ATP2A1, DYSF, MYOG, PLA2G6, DMD, ANKRD2, FGFR2, ECEL1, PAX7, MPV17, TRIO, INSR, SSPN, ADIPOQ,
KY, MYOD1, RND3, RRM2B, TP53, SOX15, PCSK1, SEC61A1, PLIN1, AR, NTRK1, EIF2AK4, DOCK1, MB, CAV1, ROBO4, SELENON, MCOLN1, SLC18A3, PBX1, IL6, CDKN1C, ESR1, SAMD4A, CAV3,
FKRP, EFEMP2, XDH, CCL13, ITGA7, ARSB, EDNRB, DST, MAML1, ADAM12, SCN4A, FNIP1, NEURL2, MUSK, EMD, COL6A1, MEOX2, LMNA, CSRP3, AGRN, NEB, LTN1, HLX, CRYAB, COMP,
DLX5, ILF3, DLL1, LEP, MMP14, LMNB1, SRPK3, TBX15, SMN1, FZD4, TRAF2, BARX2, TBX1, PIK3R1, BACE1, IFRD1, NOTCH3, LDB3, SKI, HRC, BAG3, FREM1, ZFPM2, CHRNE, LAMC1,
WDR35, HMBS, HOXA3, TWIST2, LRP1, SLIT3, FOXN1, CTH, RUNX3, ACADVL, CFL2, PPP3CB, NDRG1, ADCYAP1, SYT7, NCOA3, APP, HOXB4
